Scotoma, Centrocecal
Homo sapiens, DisGeNET, all sources

UMLS: C0271196
Class: Finding

Score 0.1 to 0.3 (12):
MT-ATP6 MT-CO1 MT-CO3 MT-CYB MT-ND1 MT-ND2 MT-ND4 MT-ND4L MT-ND5 MT-ND6 NDUFS2 OPA1
